Organism: Dictyostelium discoideum
Source: Gene Ontology annotations
Aspect: biological process
Evidence codes: IMP mutant phenotype

Genes annotated directly (1):
- myoK (class I myosin): acts upstream of or within, IMP PMID:10652255

Further genes annotated to more specific terms (2):
rapC DDB_G0268624

GO term: positive regulation of cell motility
Any process that activates or increases the frequency, rate or extent of cell motility.
Identifier: GO:2000147
Synonyms: positive regulation of cell locomotion; positive regulation of movement of a cell
Parent terms: is a positive regulation of locomotion; is a positive regulation of cellular process; is a regulation of cell motility
Regulates: positively regulates cell motility
Child terms with annotated genes: positive regulation of cell migration (2)
